Organism: Drosophila melanogaster
Source: Alliance of Genome Resources disease annotations
Evidence codes: IEA electronic annotation

Associated genes (1):
- Slc45-1 (Solute carrier family 45 member 1): implicated via orthology, IEA based on SLC45A2 (Hsa)

Disease: oculocutaneous albinism type IV
An oculocutaneous albinism that has material basis in an autosomal recessive mutation of the SLC45A2 gene on chromosome 5p13.2.
Identifier: DOID:0070098
Synonyms: OCA4; oculocutaneous albinism type 4
Parent terms: is a Nonsyndromic Oculocutaneous Albinism
